Organism: Homo sapiens
Source: Harmonizome dataset CCLE Cell Line Gene Mutation Profiles
Set type: cell line
Association: gene-cell line associations by mutation of gene in cell line
Measurement: gene mutation by hybrid capture sequencing

Genes (79):
PIM1, MECOM, ABCC4, AKAP12, EIF2AK1, MSH5, PDGFRA, ADAM17, CLTCL1, COQ8A, NTRK3, CASP4, FSCB, CYP2B6, TP53, CACNB2, ADAM28, TSHR, KLK7, PRKDC, PPM1E, AAK1, NR1H2, MAP3K7, VEGFC,
DNAH8, TNF, FGFR3, HDAC6, SMAD7, MAP3K4, RBL1, ITPR2, NIPBL, PDE4DIP, NCOA3, FLI1, EHBP1, CACNA1F, EPHA6, DST, HIF1A, MAPKAPK3, MTCL1, STK31, MAST2, NEK3, MAML3, TTN, NOTCH4,
CHIC2, TSSK2, MLLT3, TAF1L, NOTCH2, CASP1, NLRP3, TNRC6B, TEC, NCAM1, PRKCA, MAST1, BCR, FBN2, BIRC5, ALPK3, WNT1, GOPC, ILK, FN1, NUP210, RECQL4, GUCY2C, PIP4K2A, RAPGEF2,
NPR1, ERC1, CCNB1, GRIA3

Gene set: SKNFI
Neuroblastoma cell line; derived in 1979 from a bone marrow metastasis from a 11 year old Caucasian male with poorly differentiated embryonal neuroblastoma. (BRENDA Tissue and Enzyme Source Ontology, BTO_0004218)
